# polyprenal reductase activity

Organism: Dictyostelium discoideum
Source: Gene Ontology annotations
Aspect: molecular function
Evidence codes: IBA biological aspect of ancestor

Catalysis of the reaction: ditrans,polycis-polyprenal+ H+ + NADPH = ditrans,polycis-dolichal+ NADP.

Genes annotated directly (1):
- DDB_G0284423 (hypothetical protein): enables, IBA

Identifier: GO:0160198
Parent terms: is a oxidoreductase activity, acting on the CH-CH group of donors, NAD or NADP as acceptor
